GO term: obsolete D-amino acid metabolic process
Species: Xenopus laevis
Database: Gene Ontology annotations
Description: OBSOLETE. The chemical reactions and pathways involving D-amino acids, the D-enantiomers of amino acids.
Identifier: GO:0046416
Synonyms: D-amino acid metabolism
Aspect: biological process
Evidence codes: IEA electronic annotation

Genes annotated directly (2):
- dao.L (D-amino-acid oxidase L homeolog): acts upstream of or within, IEA
- ddo.L (D-aspartate oxidase L homeolog): acts upstream of or within, IEA
